ZNF256 (zinc finger protein 256)
Homo sapiens, ChEA3 tissue library, brain

Content: genes co-expressed with the factor in samples of this tissue

Co-expressed genes (300):
RP11-132E11.3, RP11-57A24.2, AC007919.18, RP11-175I6.1, RP5-1173P7.1, H2AC2P, RP11-698E18.1, OR52Q1P, CTB-118P15.3, RP11-665C14.1, PROKR1, MTCO3P29, MCRIP2P1, RP11-520B13.8, ARHGAP42, GPR151, ZCCHC13, MTND5P31, RP11-379K17.9, MTCO3P24, RCC2P7, ARL5AP1, OR8D1, U82671.8, OR7E5P,
RP11-359E7.3, MTCYBP28, RP11-62G11.1, PVRIG2P, C2orf66, RP1-224A6.8, LDHAL6FP, OR7E37P, MID2, TRAV18, KRT18P61, RP11-629O4.1, GPC3, NANOGP4, GPBP1, AC073464.4, RP11-809H16.3, IL5, RP11-63K6.1, RP11-11L12.2, RP11-368P15.2, MTMR3, ESPL1, PIAS1, FAR1P1,
CRIPTOP4, POLR2B, RP1-161C16.1, KRT17P8, NR6A1, PCDHGB9P, RPEP3, HEATR9, H1-8, SKIDA1, NUP210L, RPL23AP62, BLOC1S5-TXNDC5, RFX3, CBX5, UGT3A2, ALMS1, EFNA5, DAQB-331I12.15, PLIN2, CPSF1P1, MATR3, MBOAT4, NONO, CELA1,
RPL7L1P13, RP11-339F13.2, CEMIP2, FAM234B, OR4D1, ARID3C, BAG4, RPSAP23, SLC30A9, TICAM2, RAB43P1, ZMYM2, RP4-803A2.2, GSTM3P1, CTC-260E6.2, LLNLF-176F2.1, PAMR1, AC005336.5, PFN3, BNIP3P15, SYTL5, RP11-397J20.1, OSBPL9P3, SALL4, HNRNPCP10,
CCL3P1, NENFP1, NUP54, GAREM1, KIF22, ZNF681, EIF4EBP2P2, MRPL42, MMADHC, CSNK1A1, RBBP4P1, MEX3C, RPS3A, KLF17P1, OR2L9P, TRDC, RP11-611L7.2, VN1R40P, CRHR2, CDY4P, RP11-572P18.1, SEC24B, CAPZA2, ZNF780A, QNG1,
LTO1P1, PARPBP, KRT18P34, LARP4B, SHISA2, FTLP1, THRAP3, SSBP2, PIKFYVE, EIF4B, RP11-536L3.4, USP22, RPL7AP65, ARL5B, SESN3, TAOK1, XRCC5, XRCC4, OR51A10P, UBA6, TMEM41B, CTNNB1, RPSA2, AC024937.6, EIF4E,
RO60, MTND5P27, SLC6A21P, AC010091.1, TOB1, SSU72L2, SLC5A4, ACTB, UBXN7, RPL7P18, TRIP12, FICD, GTF2IP12, FANCI, SERINC5, NDST4, TOR1AIP2, CER1, RP1-321E8.5, SINHCAF, AC132008.1, ZXDB, AP5M1, GLG1, AC006026.12,
NDC1, HSP90AB1, HERC2P11, DCP2, SLC25A15P4, RAX, CYCSP33, IGF1R, LARP4, PCMTD1, RP11-345I18.4, ARF4, RPL7AP69, RRM1, TRIM21, CXADR, EIF3LP1, GPR143, SFRP1, PDCD4, CTD-2381F24.1, C9orf72, CEP85L, SBNO1, SUCO,
AGAP9, SLC16A5, FPGT, DLD, GNB4, CEP170, ALDH9A1, PHC3, TCERG1, PTPN13, BIVM-ERCC5, ADAM10, KCNA4, EIF4EP2, RP11-400G3.5, FUBP1, SF3B1, NRIP1, UTY, FIGN, EEF1G, USO1, ARMCX2, QSER1, ROBO1,
ZNF518B, PRKG2, LCORL, GUCA1B, CCNG1, UBE2H, GSKIP, TMEM232, RP11-428P16.3, HACD3, LIG3, SLC28A1, SLC25A5P1, HNF4GP1, C1GALT1C1, LINC01347, CCNE2, RP11-317B17.4, DCUN1D4, BLM, EIF3E, TNKS2, LDHB, GDI2, VWDE,
MTND2P23, MFAP2, RP11-98J23.2, SUB1, RP11-100G15.7, DPAGT1, KPNA6, C18orf54, VDAC1P1, CAND1, STRN3, CHCT1, TRBV26, ZYG11B, NRDC, AASS, FAM91A1, DNAJC10, RP11-22B10.3, CDC27, SYNGR4, FANCD2, LRP12, RP11-631M21.7, ZNF207,
ZKSCAN8, CTB-162E12.1, MTF2, RIOK2, PLEKHA8, SACK1B, SP8, SDHAP3, FMR1, FANCM, DCLRE1C, FAT1, ZC3H11A, AC010240.2, RP5-1021I20.4, RP11-144O23.8, ASAH2B, LMAN1, BBX, EIF4EBP2, CLNS1A, CNOT9, TPT1P8, MAD2L1, MSMO1
